GO0032729 positive regulation of interferon gamma production
Homo sapiens, miEAA, miRWalk GO mature

microRNAs (32):
- hsa-miR-204-5p
- hsa-miR-346
- hsa-miR-744-5p
- hsa-let-7i
- hsa-miR-19a-3p
- hsa-miR-26b-5p
- hsa-miR-484
- hsa-miR-155-5p
- hsa-miR-335-5p
- hsa-miR-146a-5p
- hsa-miR-181c-5p
- hsa-miR-24-3p
- hsa-miR-21-5p
- hsa-miR-92a-3p
- hsa-miR-197-3p
- hsa-miR-16-5p
- hsa-miR-1-3p
- hsa-miR-744-3p
- hsa-let-7d-5p
- hsa-miR-186-5p
- hsa-miR-214-3p
- hsa-miR-7-5p
- hsa-miR-124-3p
- hsa-miR-625-5p
- hsa-miR-125b-5p
- hsa-miR-331-3p
- hsa-miR-203a-3p
- hsa-miR-30a-5p
- hsa-miR-149-5p
- hsa-miR-98-5p
- hsa-miR-324-5p
- hsa-let-7i-5p
